Organism: Homo sapiens
Source: Rat Genome Database disease ontology annotations
Evidence codes: IAGP association of genotype and phenotype

Genes annotated directly (3):
- POLR3B (RNA polymerase III subunit B): IAGP from ClinVar PMID:22036172
- PTPN11 (protein tyrosine phosphatase non-receptor type 11): IAGP from ClinVar PMID:11992261
- SLC2A10 (solute carrier family 2 member 10): IAGP from ClinVar PMID:17935213; IAGP from ClinVar PMID:18774132

Genes annotated directly: IAGP from ClinVar (4):
- CIC (capicua transcriptional repressor)
- CREBBP (CREB binding lysine acetyltransferase)
- CUX1 (cut like homeobox 1)
- PUF60 (poly(U) binding splicing factor 60)

Disease: Thyroglossal Cyst
A cyst in the neck caused by persistence of portions of, or by lack of closure of, the primitive thyroglossal duct. (Dorland, 27th ed)
Identifier: DOID:9007559
Synonyms: Thyroglossal Cysts; Thyroglossal Duct Cyst; Thyroglossal Duct Cysts; Thyrolingual Cyst; Thyrolingual Cysts
Parent terms: is a Cysts
